Organism: Mus musculus
Source: Mouse Genome Informatics, Mammalian Phenotype annotations of single-gene genotypes

Genes whose perturbation gives this phenotype (37):
- 1700016L21Rik (RIKEN cDNA 1700016L21 gene): 1700016L21Rik<Tg(Itgax-HBEGF/EGFP)57Lan>/0 PMID:12196292
- Batf3 (basic leucine zipper transcription factor, ATF-like 3): Batf3<tm1Kmm>/Batf3<tm1Kmm> PMID:19008445
- Cd226 (CD226 antigen): Cd226<tm1Shib>/Cd226<tm1Shib> PMID:19029379
- Cd3g (CD3 antigen, gamma polypeptide): Cd3g<tm1Amk>/Cd3g<tm1Amk> PMID:11160319
- Cd7 (CD7 antigen): Cd7<tm1Bfh>/Cd7<tm1Bfh> PMID:9637484
- Chrm1 (cholinergic receptor, muscarinic 1, CNS): Chrm1<tm1Jwe>/Chrm1<tm1Jwe> PMID:15913791
- Cimap2 (ciliary microtubule associated protein 2): Cimap2<tm1a(KOMP)Wtsi>/Cimap2<+> PMID:25883318
- Elf4 (E74 like ETS transcription factor 4): Elf4<tm1Nim>/Elf4<tm1Nim> PMID:12387738
- Fasl (Fas ligand): Fasl<gld>/Fasl<gld> PMID:7512035; Fasl<tm1.1Ast>/Fasl<tm1.1Ast> PMID:19794494
- Gzma (granzyme A): Gzma<tm1Ley>/Gzma<tm1Ley> PMID:9242702
- Gzmb (granzyme B): Gzmb<tm1Ley>/Gzmb<tm1Ley> PMID:8137431; Gzmb<tm2Ley>/Gzmb<tm2Ley> PMID:15699143; Gzmb<tm2.1Ley>/Gzmb<tm2.1Ley> PMID:15699143
- Il2 (interleukin 2): Il2<tm1Hor>/Il2<tm1Hor> PMID:7602120
- Il21r (interleukin 21 receptor): Il21r<tm1Wjl>/Il21r<tm1Wjl> PMID:15630141; Il21r<tm1Day>/Il21r<tm1Day> PMID:11970879
- Il6 (interleukin 6): Il6<tm1Kopf>/Il6<tm1Kopf> PMID:8127368
- Inpp5d (inositol polyphosphate-5-phosphatase D): Inpp5d<m1Btlr>/Inpp5d<m1Btlr>
- Itgal (integrin alpha L): Itgal<tm1Hlz>/Itgal<tm1Hlz> PMID:15955836
- Lck (lck proto-oncogene, Src family tyrosine kinase): Lck<m1Btlr>/Lck<m1Btlr>; Lck<tm1Mak>/Lck<tm1Mak> PMID:9725213
- Lyst (lysosomal trafficking regulator): Lyst<bg>/Lyst<bg> PMID:6977094
- Mbtps1 (membrane-bound transcription factor peptidase, site 1): Mbtps1<wrt>/Mbtps1<wrt>
- Pik3cg (phosphatidylinositol-4,5-bisphosphate 3-kinase catalytic subunit gamma): Pik3cg<tm1Pngr>/Pik3cg<tm1Pngr> PMID:17723215
- Pnliprp2 (pancreatic lipase-related protein 2): Pnliprp2<tm1Gru>/Pnliprp2<tm1Gru> PMID:9813028
- Pnp (purine-nucleoside phosphorylase): Pnp<tm1Cmr>/Pnp<tm1Cmr> PMID:10859343
- Prf1 (perforin 1 (pore forming protein)): Prf1<tm1Clrk>/Prf1<tm1Clrk> PMID:7526382; Prf1<tm1Sdz>/Prf1<tm1Sdz> PMID:8164737; Prf1<tm1Sdz>/Prf1<tm1Sdz> PMID:23160464; 2 more
- Psme2 (proteasome (prosome, macropain) activator subunit 2 (PA28 beta)): Psme2<tm1Yya>/Psme2<tm1Yya> PMID:10591649
- Ptprc (protein tyrosine phosphatase receptor type C): Ptprc<tm1Mak>/Ptprc<tm1Mak> PMID:8334701; Ptprc<tm1Mak>/Ptprc<tm1Mak> PMID:9725213
- Rab27a (RAB27A, member RAS oncogene family): Rab27a<ash>/Rab27a<ash> PMID:11266472; Rab27a<ash>/Rab27a<ash> PMID:23160464
- Rabggta (Rab geranylgeranyl transferase, a subunit): Rabggta<gm>/Rabggta<gm> PMID:11266472; Rabggta<gm>/Rabggta<+> PMID:11266472
- Rel (Rel proto-oncogene, NFKB subunit): Rel<tm1Hcl>/Rel<tm1Hcl> PMID:10221648
- Serpinb9 (serine (or cysteine) peptidase inhibitor, clade B, member 9): Serpinb9<tm1Arp>/Serpinb9<tm1Arp> PMID:16618603
- Stat1 (signal transducer and activator of transcription 1): Stat1<m5Btlr>/Stat1<m5Btlr>
- Stx11 (syntaxin 11): Stx11<tm1.2Ics>/Stx11<tm1.2Ics> PMID:23160464
- Tap1 (transporter 1, ATP-binding cassette, sub-family B (MDR/TAP)): Tap1<tm1Arp>/Tap1<tm1Arp> PMID:10973281
- Tapbp (TAP binding protein): Tapbp<tm1Gjh>/Tapbp<tm1Gjh> PMID:10973281
- Tnfsf14 (tumor necrosis factor (ligand) superfamily, member 14): Tnfsf14<tm1Kpf>/Tnfsf14<tm1Kpf> PMID:12070288; Tnfsf14<tm1Lpc>/Tnfsf14<tm1Lpc> PMID:11994431
- Tox (thymocyte selection-associated high mobility group box): Tox<tm1.1Kay>/Tox<tm1.1Kay> PMID:18195075
- Unc13d (unc-13 homolog D): Unc13d<Jinx>/Unc13d<Jinx> PMID:17420270
- Xcl1 (chemokine (C motif) ligand 1): Xcl1<tm1Rakr>/Xcl1<tm1Rakr> PMID:19913446

Phenotype: decreased cytotoxic T cell cytolysis
impaired ability of cytotoxic T cells to induce pathological breakdown of target cells by the destruction of their outer membrane
Identifier: MP:0005079
Synonyms: defective CTL cytolysis; defective cytotoxic T cell cytolysis; defective cytotoxic T lymphocyte cytolysis; defective cytotoxic T-cell cytolysis
Parent terms: is a abnormal cytotoxic T cell cytolysis
